microRNA set: site of double-strand break
Species: Homo sapiens
Database: miEAA, miRPathDB GO Cellular component mature

microRNAs (5):
hsa-miR-133a-5p, hsa-miR-223-3p, hsa-miR-28-3p, hsa-miR-30a-5p, hsa-miR-4653-3p
